# chromo shadow domain binding

Organism: Rattus norvegicus
Source: Gene Ontology annotations
Aspect: molecular function
Evidence codes: IEA electronic annotation; ISO sequence orthology

Binding to a chromo shadow domain, a protein domain that is distantly related, and found in association with, the chromo domain.

Genes annotated directly (2):
- Trim28 (tripartite motif-containing 28): enables, IEA; ISO
- Nipbl (NIPBL, cohesin loading factor): enables, IEA; ISO

Genes annotated directly: enables, ISO (4):
- Atrx (ATRX, chromatin remodeler)
- Chaf1a (chromatin assembly factor 1 subunit A)
- Lbr (lamin B receptor)
- Sp100 (SP100 nuclear body protein)

Identifier: GO:0070087
Synonyms: chromoshadow domain binding
Parent terms: is a protein domain specific binding
